Organism: Mus musculus
Source: DoRothEA, low-confidence levels D and E
Confidence scale: A (highest, curated) to E (lowest, predicted from motifs or co-expression)

Confidence E, positive mode of regulation (220):
2510002D24Rik, 4933405L10Rik, 4933427D14Rik, Aamdc, Acbd4, Add1, Aip, Akt3, Alkbh1, Ampd3, Amz2, Anapc16, Anks3, Apbb1, Arhgap10, Arhgef17, Arhgef25, Arl3, Arl6ip4, Bivm, Brd3os, Cacnb1, Caml, Cbx7, Ccnb1ip1,
Cdadc1, Cdipt, Cdk9, Cdkn1b, Cep68, Cers5, Cfap36, Cln5, Clpb, Commd6, Copg1, Cramp1, Crtap, Crtc3, Cry2, Cryzl1, Csnk1e, Ctsb, Ctsf, Czib, Dcp1b, Dhcr7, Dipk1b, Dnajc18, Dph7,
Dtx3, Efemp2, Efhd1, Eid2b, Eif3f, Eif3g, Eif3h, Eif3l, Eif4enif1, Emd, Enkd1, Eno2, Epc1, Ercc5, Evc2, Ezh1, Fbxo31, Fbxw4, Fcgr2b, Fcgr3, Fkbp8, Flt3l, Fmc1, Fxyd1, Gon4l,
Gprasp1, Grik5, Gtf2ird2, H2aj, H2az2, Habp4, Hand2, Helq, Hid1, Hrc, Il11ra1, Il11ra2, Ilkap, Ing1, Inpp5a, Iscu, Kank2, Kat8, Klhdc1, Lama5, Lamb2, Lgi4, Lims2, Lrch1, Lrch2,
Maf1, Magi2, Maml1, Map3k3, Map7d3, Mast2, Mecp2, Mill1, Mill2, Mob2, Mrps21, Mutyh, Naca, Nacad, Negr1, Nek9, Nenf, Nfatc4, Ngdn, Npr2, Nr2f2, Nt5c3b, Numbl, P4hb, Parl,
Parp6, Pcbp4, Pcnp, Pde1a, Pfdn5, Phf1, Phf2, Piwil4, Pkd2, Plcg1, Pou6f1, Ppif, Ppp1r3f, Prkra, Prpf3, Prrt1, Rab11fip3, Radil, Rbm47, Rgs11, Rnf180, Rnf5, Rpl14, Rpl19, Rpl22,
Rpl29, Rpl37, Rpl4, Rps25, Rps27rt, Rragb, Rras, Sarnp, Scamp2, Scmh1, Sgf29, Slc25a38, Snrpn, Sobp, Sorbs3, Spata6, Spry2, Ssbp2, St6galnac6, Stmn4, Taf3, Tars3, Tcea2, Tceal1, Terf2ip,
Thap7, Thoc1, Thyn1, Timm9, Tmem240, Tmem50b, Tmem8b, Tmod2, Tnfsf12, Tns2, Tomm7, Trpc1, Trpv4, Tsc22d1, Tspyl2, Ttf1, Tubg2, Tulp3, Uimc1, Usp13, Uvrag, Vamp2, Vdac1, Vps72, Wnt6,
Xpa, Zbtb4, Zc3h10, Zcwpw1, Zfand1, Zfp2, Zfp251, Zfp28, Zfp358, Zfp438, Zfp637, Zfp647, Zfp7, Zfp763, Zfp9, Zkscan14, Zkscan17, Zrsr2-ps1, Zscan18, Zscan21

Transcription factor: Zfp993 (zinc finger protein 993)
